Organism: Caenorhabditis elegans
Source: Gene Ontology annotations
Aspect: biological process
Evidence codes: IMP mutant phenotype

Genes annotated directly (1):
- mxl-3 (Protein mxl-3): involved in, IMP PMID:29113111

Further genes annotated to more specific terms (5):
- kin-29 (Serine/threonine-protein kinase kin-29)
- dbt-1 (Lipoamide acyltransferase component of branched-chain alpha-keto acid dehydrogenase complex, mitochondrial)
- R11D1.1 (WD_REPEATS_REGION domain-containing protein)
- bckd-1B (2-oxoisovalerate dehydrogenase subunit beta, mitochondrial)
- adpr-1 (WD and tetratricopeptide repeats protein 1;WD_REPEATS_REGION domain-containing protein)

GO term: regulation of fatty acid biosynthetic process
Any process that modulates the frequency, rate or extent of the chemical reactions and pathways resulting in the formation of fatty acids, any of the aliphatic monocarboxylic acids that can be liberated by hydrolysis from naturally occurring fats and oils.
Identifier: GO:0042304
Synonyms: regulation of fatty acid anabolism; regulation of fatty acid biosynthesis; regulation of fatty acid formation; regulation of fatty acid synthesis
Parent terms: is a regulation of fatty acid metabolic process; is a regulation of lipid biosynthetic process
Regulates: regulates fatty acid biosynthetic process
Child terms with annotated genes: negative regulation of fatty acid biosynthetic process (3); positive regulation of fatty acid biosynthetic process (2)
